# regulation of ERBB signaling pathway

Organism: Gallus gallus
Source: Gene Ontology annotations
Aspect: biological process
Evidence codes: IBA biological aspect of ancestor

Any process that modulates the frequency, rate or extent of ERBB signaling pathway.

Genes annotated directly (1):
- SH3TC2 (SH3 domain and tetratricopeptide repeats 2): involved in, IBA

Further genes annotated to more specific terms (41):
A0A8V0Y0A2, ADAM17, ADRA2A, AFAP1L2, AGR2, AGT, CBL, CBLB, CCDC88A, CNOT9, DGKD, DUSP3, EGFR, FER, GPER1, HIP1, HIP1R, ITGA1, LGMN, MMP9, MVB12A, MVB12B, NEU3, PDE6H, PTPN12,
PTPN2, PTPRJ, RAB7A, RALA, RBPJ, RHBDF1, RHBDF2, RNF126, SACK1B, SPRY1, SPRY2, SPRY3, SPRY4, WDR54, ZFYVE28A, ZFYVE28B

Identifier: GO:1901184
Synonyms: regulation of EGF receptor family signaling pathway; regulation of ErbB signaling; regulation of ERBB signalling pathway
Parent terms: is a regulation of signal transduction
Regulates: regulates ERBB signaling pathway
Child terms with annotated genes: regulation of epidermal growth factor receptor signaling pathway (39); negative regulation of ERBB signaling pathway (16); positive regulation of ERBB signaling pathway (19)
